Organism: Homo sapiens
Source: Human Phenotype Ontology gene annotations

Genes with this phenotype in their diseases (11):
- GPC3 (glypican 3): Simpson-Golabi-Behmel syndrome type 1 (OMIM:312870); Simpson-Golabi-Behmel syndrome (ORPHA:373, occasional)
- FAAP100 (FA core complex associated protein 100): Fanconi anemia complementation group X (OMIM:621258, 1/2)
- HNF4A (hepatocyte nuclear factor 4 alpha): Congenital hyperinsulinism due to HNF4A deficiency (ORPHA:263455, very frequent)
- ABCC8 (ATP binding cassette subfamily C member 8): hyperinsulinemic hypoglycemia, familial, 1 (OMIM:256450)
- KCNJ11 (potassium inwardly rectifying channel subfamily J member 11): hyperinsulinemic hypoglycemia, familial, 2 (OMIM:601820)
- LBR (lamin B receptor): Greenberg dysplasia (OMIM:215140)
- DIS3L2 (DIS3 like 3'-5' exoribonuclease 2): Perlman syndrome (OMIM:267000)
- GPC4 (glypican 4): Simpson-Golabi-Behmel syndrome (ORPHA:373, occasional)
- INSR (insulin receptor): Donohue syndrome (OMIM:246200)
- FAH (fumarylacetoacetate hydrolase): tyrosinemia type I (OMIM:276700)
- SLC16A1 (solute carrier family 16 member 1): exercise-induced hyperinsulinism (OMIM:610021)

Further genes annotated to more specific terms (2):
GCGR UCP2

Phenotype: Pancreatic islet-cell hyperplasia
Hyperplasia of the islets of Langerhans, i.e., of the regions of the pancreas that contain its endocrine cells.
Identifier: HP:0004510
Synonyms: Hyperplastic islets of langerhans; Hypertrophic pancreatic islets; Islet of Langerhans hyperplasia; Islets of langerhans hypertrophy; Pancreatic islet-cell hypertrophy
Parent terms: is a Abnormality of the pancreatic islet cells
Child terms with annotated genes: Focal pancreatic islet hyperplasia (2); Diffuse pancreatic islet hyperplasia (3); Pancreatic alpha-cell hyperplasia (1)
